Organism: Canis lupus familiaris
Source: Gene Ontology annotations
Aspect: biological process
Evidence codes: IEA electronic annotation

Genes annotated directly (2):
- PLA2R1 (phospholipase A2 receptor 1): involved in, IEA
- WNT16 (Wnt family member 16): involved in, IEA

GO term: oxidative stress-induced premature senescence
A cellular senescence process associated with the dismantling of a cell as a response to oxidative stress, e.g. high levels of reactive oxygen species, such as superoxide anions, hydrogen peroxide, and hydroxyl radicals.
Identifier: GO:0090403
Parent terms: is a stress-induced premature senescence; part of cellular response to oxidative stress
